Set: INDOCYANINE GREEN ACID FORM
Species: Homo sapiens
Database: Harmonizome dataset DGIdb Drug Targets 2026
Link: https://dgidb.org/results?searchType=drug&searchTerms=INDOCYANINE GREEN ACID FORM
Set type: drug
Association: protein-drug associations by data aggregation and curation
Measurement: association by data aggregation

Genes (10):
- GLS (glutaminase)
- KAT2A (lysine acetyltransferase 2A)
- SLCO1B1 (solute carrier organic anion transporter family member 1B1)
- WRN (WRN RecQ like helicase)
- USP1 (ubiquitin specific peptidase 1)
- POLH (DNA polymerase eta)
- FEN1 (flap structure-specific endonuclease 1)
- POLI (DNA polymerase iota)
- POLK (DNA polymerase kappa)
- KDM4A (lysine demethylase 4A)
